# motile cilium assembly

Organism: Macaca mulatta
Source: Gene Ontology annotations
Aspect: biological process
Evidence codes: IBA biological aspect of ancestor; IEA electronic annotation

The aggregation, arrangement and bonding together of a set of components to form a motile cilium.

Genes annotated directly (3):
- AHI1 (Abelson helper integration site 1): involved in, IBA
- CFAP221 (cilia and flagella associated protein 221): involved in, IBA
- DYNLL1 (dynein light chain LC8-type 1): involved in, IBA

Genes annotated directly: involved in, IEA (5):
DNAAF1 DNAAF11 ENKD1 FOXJ1 SPAG17

Genes annotated directly: involved in, IBA; IEA (4):
ZMYND10 MCIDAS DNAAF3 SPATA6

Further genes annotated to more specific terms (40):
ARMC12, ARMC2, BBOF1, CCDC146, CCDC181, CEP131, CFAP157, CFAP20, CFAP206, CFAP43, CFAP44, CFAP47, CFAP54, CFAP58, CFAP61, CFAP65, CFAP97D1, DNAH1, DNAH3, DNAH7, DNALI1, DNHD1, DRC7, DRC9, DZIP1,
GK2, LRRC46, MEIG1, MNS1, PFN4, RSPH6A, SPEF2, TBC1D21, TPGS1, TTC12, TTLL1, TTLL5, VDAC3, YIF1B, ZMYND12

Identifier: GO:0044458
Parent terms: is a cilium assembly
Child terms with annotated genes: sperm flagellum assembly (40)
